Relations of Homo sapiens SUPT16H in curated interaction databases, through Pathway Commons

SUPT16H interacts with AAMP (BioGRID) [PMID 35271311]; ABCE1 (BioGRID) [PMID 25659154]; ACE2 (BioGRID) [PMID 34709727, 36057605]; ACIN1 (BioGRID) [PMID 22939629]; ACTL6A (BioGRID/HPRD) [PMID 12837248, 35831314]; ACTR6 (IntAct) [PMID 24463511]; ADIPOQ (BIND) [PMID 15546612]; AGRN (BioGRID) [PMID 29872149]; ALX3 (IntAct/BioGRID) [PMID 28514442, 33961781]; ANLN (BioGRID) [PMID 31586073]; ANO7 (BioGRID) [PMID 32176628]; ANP32E (IntAct) [PMID 24463511]; APLF (IntAct/BioGRID) [PMID 26186194, 28514442, 33961781]; APOBEC3C (BioGRID) [PMID 33961781]; APP (IntAct) [PMID 32814053]; AR (BioGRID) [PMID 35785414]; ARID1A (BioGRID/HPRD) [PMID 12837248, 35831314]; ARPC4 (BIND) [PMID 15546612]; ATG16L1 (BioGRID) [PMID 30196744]; ATRX (BioGRID) [PMID 23329831, 34162889, 34780483, 35271311]; B3GNT2 (BioGRID) [PMID 33961781]; BAP1 (BioGRID) [PMID 35446349]; BAZ1B (HPRD) [PMID 12837248]; BIRC3 (BioGRID) [PMID 30948266]; BMI1 (BioGRID) [PMID 24457600].
SUPT16H interacts with BRCA1 (BioGRID) [PMID 25184681, 26831064]; BRCC3 (IntAct/BioGRID) [PMID 19615732]; BRD2 (BioGRID) [PMID 30554943]; BRD3 (BioGRID) [PMID 26344197, 30554943]; BRD4 (BioGRID) [PMID 30554943, 32416067, 888800000289]; BRD7 (BioGRID) [PMID 30940648]; BRD8 (IntAct) [PMID 24463511]; BTF3 (BioGRID) [PMID 33644029]; CALR (BioGRID) [PMID 35831314]; CAND1 (IntAct/BioGRID) [PMID 21145461]; CBX1 (IntAct/BioGRID) [PMID 26496610]; CBX3 (BioGRID) [PMID 35831314]; CCDC14 (BIND) [PMID 15546612]; CCDC82 (BioGRID) [PMID 35271311]; CCNF (BioGRID) [PMID 33729478]; CCT6A (IntAct/BioGRID) [PMID 23414517]; CD81 (BioGRID) [PMID 23463506]; CDC5L (IntAct) [PMID 20467437, 31413325]; CDK11A (BioGRID) [PMID 26344197, 36736316]; CDK11B (BioGRID) [PMID 36736316]; CDK12 (BioGRID) [PMID 26344197]; CDK2 (BioGRID) [PMID 21319273]; CDK7 (BioGRID) [PMID 35831314]; CDK9 (IntAct/BioGRID) [PMID 20603019, 35831314]; CDKN2A (BioGRID) [PMID 35271311].
SUPT16H interacts with CENPA (IntAct/BioGRID) [PMID 16622419, 28514442, 33961781, 34079125]; CENPQ (IntAct/BioGRID) [PMID 26496610]; CEP164 (IntAct/BioGRID) [PMID 26638075]; CEP97 (IntAct/BioGRID) [PMID 26638075]; CETN1 (IntAct/BioGRID) [PMID 28514442, 33961781]; CFTR (IntAct) [PMID 31324722]; CHAF1A (BioGRID/HPRD) [PMID 12837248, 35831314]; CHCHD1 (BioGRID) [PMID 32877691]; CHD1L (IntAct/DIP/BioGRID) [PMID 19666485, 28514442, 33961781]; CHD3 (BioGRID) [PMID 28977666]; CHD4 (BioGRID) [PMID 28977666, 32744500]; CHMP4B (BioGRID) [PMID 31586073]; CHMP4C (BioGRID) [PMID 31586073, 33961781]; CIAO1 (BioGRID) [PMID 37689310]; CIC (BioGRID) [PMID 29844126]; CIT (BioGRID) [PMID 31586073]; CLASP2 (BIND) [PMID 15546612]; CLEC4D (BioGRID) [PMID 34709727]; CLEC4E (BioGRID) [PMID 34709727]; CNTROB (IntAct/BioGRID) [PMID 26638075]; COIL (BioGRID) [PMID 34079125]; COMMD1 (BioGRID) [PMID 35271311]; COMMD2 (BioGRID) [PMID 35271311]; COMMD4 (BioGRID) [PMID 35271311]; COMMD6 (BioGRID) [PMID 35271311].
SUPT16H interacts with COX15 (IntAct/BioGRID) [PMID 29128334]; CSNK2A1 (IntAct/BioGRID) [PMID 22939629, 25852190, 26344197, 35831314]; CSNK2A2 (BioGRID) [PMID 12393879, 35831314]; CSNK2B (BioGRID) [PMID 22939629, 26344197, 35271311, 35831314]; CTBP1 (IntAct) [PMID 31041561]; CTDSPL (BIND) [PMID 15546612]; CTR9 (BioGRID) [PMID 22939629, 26344197]; CTSL (BioGRID) [PMID 34709727]; CUL3 (IntAct/BioGRID) [PMID 21145461]; CUL4A (BioGRID) [PMID 35320725, 35831314]; CUL4B (BioGRID) [PMID 35320725]; CUL7 (BioGRID) [PMID 24711643]; DAXX (IntAct/BioGRID) [PMID 26496610]; DCAF4 (BioGRID) [PMID 37689310]; DCPS (BioGRID) [PMID 29478914]; DCTN1 (IntAct/BioGRID) [PMID 26638075]; DDB1 (BioGRID) [PMID 35271311, 35320725, 35831314]; DDB2 (BioGRID) [PMID 37689310]; DDRGK1 (BioGRID) [PMID 32807901]; DDX21 (BioGRID) [PMID 22939629, 35271311]; DDX23 (BioGRID) [PMID 34079125]; DHX15 (BioGRID) [PMID 22939629]; DHX38 (BioGRID) [PMID 35831314]; DHX40 (BioGRID) [PMID 34079125]; DHX9 (BioGRID) [PMID 35271311].
SUPT16H interacts with DKC1 (BioGRID) [PMID 35271311]; DLD (IntAct/BioGRID) [PMID 29128334]; DLX6 (BioGRID) [PMID 33961781]; DMAP1 (IntAct) [PMID 24463511]; DNAJB6 (BioGRID) [PMID 33957083]; DNAJC9 (BioGRID) [PMID 33957083]; DPP4 (BioGRID) [PMID 34709727]; DTX2 (BioGRID) [PMID 32937373]; E2F1 (BIND) [PMID 12808131]; E2F4 (BioGRID) [PMID 35253629]; ECT2 (BioGRID) [PMID 31586073]; EED (BioGRID) [PMID 24457600, 37689310]; EEF1A1 (BioGRID) [PMID 22939629]; EFTUD2 (BioGRID) [PMID 28515276]; EIF3E (IntAct/BioGRID) [PMID 26496610]; EIF3L (BioGRID) [PMID 35831314]; ELAVL1 (BioGRID) [PMID 19322201]; ELOA (BioGRID) [PMID 33298525]; ELOF1 (BioGRID) [PMID 34108663]; EMX2 (BioGRID) [PMID 33961781]; EP300 (BioGRID) [PMID 30110629, 35831314]; EP400 (IntAct) [PMID 24463511]; EPC1 (IntAct) [PMID 24463511]; EPC2 (IntAct) [PMID 24463511]; EPHA3 (BIND) [PMID 15546612].
SUPT16H interacts with ESR1 (IntAct/BioGRID) [PMID 21182205]; ETAA1 (IntAct/BioGRID) [PMID 26496610]; EWSR1 (BioGRID) [PMID 24999758]; EZH2 (BioGRID) [PMID 27634302, 888800000289]; FANCD2 (BioGRID) [PMID 31180492]; FBL (IntAct/BioGRID) [PMID 29568061, 34079125]; FBXW11 (BioGRID) [PMID 25515538]; FBXW7 (BioGRID) [PMID 33658012]; FGFBP1 (BioGRID) [PMID 33961781]; FGFR2 (IntAct/BioGRID) [PMID 35384245]; FHIT (BIND) [PMID 15546612]; FMNL1 (BioGRID) [PMID 23182705]; FOXC1 (BioGRID) [PMID 34551306]; FTH1 (BioGRID) [PMID 22863883]; FURIN (BioGRID) [PMID 34709727]; FUS (IntAct) [PMID 27460707]; FYTTD1 (BioGRID) [PMID 19836239]; GABARAPL1 (IntAct) [PMID 20562859]; GAP43 (BIND) [PMID 15546612]; GLUL (BioGRID) [PMID 35271311]; GNL3 (BioGRID) [PMID 35271311]; GOLGA7 (BioGRID) [PMID 33961781]; GTF2E2 (HPRD) [PMID 10792464]; H2AB2 (BioGRID) [PMID 33961781]; H2AB3 (BioGRID) [PMID 33961781].
SUPT16H interacts with H2AC11 (IntAct/BioGRID/HPRD) [PMID 18206970, 24463511, 33961781]; H2AC13 (IntAct/BioGRID/HPRD) [PMID 18206970, 24463511, 33961781]; H2AC15 (IntAct/BioGRID/HPRD) [PMID 18206970, 24463511, 33961781]; H2AC16 (IntAct/BioGRID/HPRD) [PMID 18206970, 24463511, 33961781]; H2AC17 (IntAct/BioGRID/HPRD) [PMID 18206970, 24463511, 33961781]; H2AC18 (BioGRID) [PMID 33961781]; H2AC19 (BioGRID) [PMID 33961781]; H2AC20 (BioGRID) [PMID 33961781]; H2AC25 (IntAct/DIP) [PMID 24352239]; H2AC4 (BioGRID) [PMID 18206970, 27248496, 33961781]; H2AC8 (BioGRID) [PMID 18206970, 27248496, 33961781]; H2AJ (BioGRID) [PMID 33961781]; H2AX (IntAct/BioGRID) [PMID 16522924, 18406329, 24981860, 28242625, 28514442, 33961781 and 1 more]; H2AZ1 (IntAct/BioGRID) [PMID 24463511, 33961781]; H2BC1 (IntAct/BioGRID) [PMID 26186194, 26344197, 28514442, 33961781]; H2BC10 (IntAct/BioGRID) [PMID 24463511, 33961781, 34079125]; H2BC11 (BioGRID) [PMID 24981860]; H2BC21 (BioGRID) [PMID 35271311]; H2BC26 (BioGRID) [PMID 33961781]; H2BC3 (BioGRID) [PMID 27248496]; H2BC4 (IntAct/BioGRID) [PMID 24463511, 33961781, 34079125]; H2BC6 (IntAct/BioGRID) [PMID 24463511, 33961781, 34079125]; H2BC7 (IntAct/BioGRID) [PMID 24463511, 33961781, 34079125]; H2BC8 (IntAct/BioGRID) [PMID 24463511, 33961781, 34079125]; H2BW1 (BioGRID) [PMID 33961781].
SUPT16H interacts with H3-3A (BIND/BioGRID/HPRD) [PMID 15616580, 17403666, 33961781, 36089195]; H3-3B (BIND/BioGRID/HPRD) [PMID 15616580, 17403666, 33961781, 36089195]; H3C1 (IntAct/BioGRID) [PMID 24463511, 26527279, 28514442, 29568061, 33961781, 35320725 and 1 more]; H3C10 (IntAct/BioGRID) [PMID 24463511, 26527279, 28514442, 29568061, 33961781, 35320725 and 1 more]; H3C11 (IntAct/BioGRID) [PMID 24463511, 26527279, 28514442, 29568061, 33961781, 35320725 and 1 more]; H3C12 (IntAct/BioGRID) [PMID 24463511, 26527279, 28514442, 29568061, 33961781, 35320725 and 1 more]; H3C2 (IntAct/BioGRID) [PMID 24463511, 26527279, 28514442, 29568061, 33961781, 35320725 and 1 more]; H3C3 (IntAct/BioGRID) [PMID 24463511, 26527279, 28514442, 29568061, 33961781, 35320725 and 1 more]; H3C4 (IntAct/BioGRID) [PMID 24463511, 26527279, 28514442, 29568061, 33961781, 35320725 and 1 more]; H3C6 (IntAct/BioGRID) [PMID 24463511, 26527279, 28514442, 29568061, 33961781, 35320725 and 1 more]; H3C7 (IntAct/BioGRID) [PMID 24463511, 26527279, 28514442, 29568061, 33961781, 35320725 and 1 more]; H3C8 (IntAct/BioGRID) [PMID 24463511, 26527279, 28514442, 29568061, 33961781, 35320725 and 1 more]; H4C1 (IntAct/BioGRID) [PMID 24463511, 27248496, 28514442, 30804502, 33961781, 35320725 and 1 more]; H4C11 (IntAct/BioGRID) [PMID 24463511, 27248496, 28514442, 30804502, 33961781, 35320725 and 1 more]; H4C12 (IntAct/BioGRID) [PMID 24463511, 27248496, 28514442, 30804502, 33961781, 35320725 and 1 more]; H4C13 (IntAct/BioGRID) [PMID 24463511, 27248496, 28514442, 30804502, 33961781, 35320725 and 1 more]; H4C14 (IntAct/BioGRID) [PMID 24463511, 27248496, 28514442, 30804502, 33961781, 35320725 and 1 more]; H4C15 (IntAct/BioGRID) [PMID 24463511, 27248496, 28514442, 30804502, 33961781, 35320725 and 1 more]; H4C16 (IntAct/BioGRID) [PMID 24463511, 27248496, 28514442, 30804502, 33961781, 35320725 and 1 more]; H4C2 (IntAct/BioGRID) [PMID 24463511, 27248496, 28514442, 30804502, 33961781, 35320725 and 1 more]; H4C3 (IntAct/BioGRID) [PMID 24463511, 27248496, 28514442, 30804502, 33961781, 35320725 and 1 more]; H4C4 (IntAct/BioGRID) [PMID 24463511, 27248496, 28514442, 30804502, 33961781, 35320725 and 1 more]; H4C5 (IntAct/BioGRID) [PMID 24463511, 27248496, 28514442, 30804502, 33961781, 35320725 and 1 more]; H4C6 (IntAct/BioGRID) [PMID 24463511, 27248496, 28514442, 30804502, 33961781, 35320725 and 1 more]; H4C8 (IntAct/BioGRID) [PMID 24463511, 27248496, 28514442, 30804502, 33961781, 35320725 and 1 more].
SUPT16H interacts with H4C9 (IntAct/BioGRID) [PMID 24463511, 27248496, 28514442, 30804502, 33961781, 35320725 and 1 more]; HAPSTR1 (BioGRID) [PMID 33660365]; HDAC1 (BioGRID) [PMID 888800000289]; HDGF (IntAct/BioGRID) [PMID 21907836]; HDLBP (BioGRID) [PMID 36244648]; HESX1 (BIND) [PMID 15546612]; HEXIM1 (BioGRID) [PMID 29845934]; HLA-B (IntAct) [PMID 17353931]; HMG20A (BioGRID) [PMID 24981860]; HMGA2 (BioGRID) [PMID 33961781]; HMGB1 (IntAct/BioGRID) [PMID 26344197, 29721183]; HMGB2 (BioGRID) [PMID 26344197]; HMGB3 (BioGRID) [PMID 26344197]; HMGN4 (BioGRID) [PMID 33961781]; HNF4A (BIND) [PMID 14988562]; HNRNPL (BioGRID) [PMID 35271311]; HNRNPM (BioGRID) [PMID 22939629]; HNRNPR (BioGRID) [PMID 35831314]; HNRNPU (IntAct/BioGRID) [PMID 26496610]; HOXC12 (BioGRID) [PMID 33961781]; HSPA1A (BioGRID) [PMID 32687490]; HSPA1B (BioGRID) [PMID 32687490]; HSPA5 (BioGRID) [PMID 35831314]; HSPA7 (BioGRID) [PMID 32687490]; HSPA8 (BioGRID) [PMID 35831314].
SUPT16H interacts with ICAM1 (BioGRID) [PMID 23463506]; IFI16 (BioGRID) [PMID 25693804]; IFIH1 (IntAct) [PMID 29251827]; IGSF8 (BioGRID) [PMID 23463506]; IK (BioGRID) [PMID 22939629]; ILF3 (BioGRID) [PMID 35271311]; ING3 (IntAct) [PMID 24463511]; IPO9 (IntAct) [PMID 24463511]; IRF2 (IntAct/BioGRID) [PMID 30833792]; ISG15 (BioGRID) [PMID 33024031]; IWS1 (BioGRID) [PMID 26344197]; JUN (IntAct) [PMID 25609649]; KAT5 (IntAct) [PMID 24463511]; KCNAB1 (BIND) [PMID 15546612]; KDF1 (BioGRID) [PMID 32239614]; KDR (IntAct/BioGRID) [PMID 35384245]; KIF14 (BioGRID) [PMID 31586073]; KIF20A (BioGRID) [PMID 31586073]; KIF23 (BioGRID) [PMID 31586073, 35831314]; KLHL20 (BioGRID) [PMID 33961781]; KRI1 (BioGRID) [PMID 26344197]; L3MBTL1 (IntAct/BioGRID) [PMID 28514442, 33961781]; LEO1 (BioGRID) [PMID 22939629, 26344197]; LIG3 (BioGRID) [PMID 33961781]; LMTK2 (IntAct/BioGRID) [PMID 35384245].
SUPT16H interacts with LOXL2 (BioGRID) [PMID 31409639]; LRRC31 (BioGRID) [PMID 33005030]; LRRK2 (IntAct) [PMID 31046837]; LTF (BIND) [PMID 15546612]; LTK (IntAct/BioGRID) [PMID 35384245]; MACROD1 (IntAct/BioGRID) [PMID 28514442, 33961781]; MACROH2A1 (BioGRID) [PMID 28242625]; MACROH2A2 (IntAct/BioGRID) [PMID 28514442, 33961781]; MAFF (BioGRID) [PMID 26186194]; MANF (BIND) [PMID 15546612]; MAPKAPK3 (BIND) [PMID 15546612]; MAPT (IntAct) [PMID 26269332, 35063084]; MAX (BIND) [PMID 12808131]; MCC (IntAct) [PMID 17353931]; MCM2 (BioGRID) [PMID 24981860, 33961781]; MCM3 (HPRD) [PMID 16902406]; MCM4 (IntAct/BioGRID/HPRD) [PMID 16902406]; MECOM (BioGRID) [PMID 30462309]; MED1 (BioGRID) [PMID 35831314]; MED4 (IntAct/BioGRID) [PMID 25281560]; MERTK (IntAct/BioGRID) [PMID 35384245]; MKRN1 (BioGRID) [PMID 32460013]; MKRN2 (BIND) [PMID 15546612]; MLH1 (BIND) [PMID 15546612]; MME (BIND) [PMID 15546612].
SUPT16H interacts with MMS22L (BioGRID) [PMID 21055985, 35271311]; MORF4L1 (IntAct) [PMID 24463511]; MORF4L2 (IntAct) [PMID 24463511]; MOV10 (BioGRID) [PMID 22658674]; MRGBP (IntAct) [PMID 24463511]; MRTFA (BioGRID) [PMID 18036521]; MSH2 (BioGRID) [PMID 22939629]; MSH6 (BioGRID) [PMID 22939629]; MTDH (IntAct/BioGRID) [PMID 34591612]; MTF1 (BioGRID) [PMID 28416769]; MYC (BIND/BioGRID) [PMID 12808131, 29467282, 36424410]; NAA40 (IntAct/BioGRID) [PMID 28514442, 33961781]; NANOG (BioGRID) [PMID 26687479]; NAP1L1 (IntAct/BioGRID) [PMID 24463511, 26344197]; NCBP1 (IntAct) [PMID 32960270]; NCBP2 (IntAct) [PMID 32960270]; NCSTN (BioGRID) [PMID 22939629]; NEK9 (HPRD) [PMID 14660563]; NF2 (BioGRID) [PMID 26549023]; NKTR (BioGRID) [PMID 35831314]; NLE1 (BioGRID) [PMID 37689310]; NOP56 (BioGRID) [PMID 34079125]; NPM1 (IntAct/BioGRID) [PMID 26496610, 35831314]; NR2C2 (BioGRID) [PMID 30463901]; NTRK1 (BioGRID) [PMID 25921289].
SUPT16H interacts with NUP43 (BioGRID) [PMID 37689310]; NUP93 (BioGRID) [PMID 35831314]; NUPR1 (BioGRID) [PMID 32780723]; NXF1 (BioGRID) [PMID 22658674]; OBSL1 (BioGRID) [PMID 24711643]; ONECUT1 (BIND) [PMID 14988562]; OTUD5 (BioGRID) [PMID 30508113]; PABPC1 (BioGRID) [PMID 35831314]; PAF1 (BioGRID) [PMID 16713563, 22939629, 24357716, 26344197]; PAK4 (IntAct) [PMID 29100370]; PARP1 (IntAct/BioGRID) [PMID 16682447, 24463511, 34079125, 35013556, 35271311]; PDHA1 (IntAct/BioGRID) [PMID 29128334]; PES1 (BioGRID) [PMID 26344197]; PHF14 (BioGRID) [PMID 24981860]; PHIP (BioGRID) [PMID 29089422, 35320725]; PINK1 (BioGRID) [PMID 31300519]; PLEKHA4 (BioGRID) [PMID 31091453]; PNKP (BioGRID) [PMID 15385968]; POC1B (IntAct/BioGRID) [PMID 26638075]; POLB (IntAct/BioGRID) [PMID 26186194, 28514442, 33961781]; POLL (IntAct/BioGRID) [PMID 27173435]; POLR1A (IntAct/BioGRID) [PMID 19214185]; POLR1B (IntAct) [PMID 19214185]; POLR1C (IntAct) [PMID 19214185]; POLR1D (IntAct) [PMID 19214185].
SUPT16H interacts with POLR1E (IntAct/BioGRID) [PMID 19214185, 34079125]; POLR1G (IntAct/BioGRID) [PMID 19214185, 34079125]; POLR2A (BioGRID) [PMID 35831314]; POLR2E (IntAct) [PMID 19214185]; POLR2H (IntAct) [PMID 19214185]; POLR2L (IntAct) [PMID 19214185]; POPDC2 (BIND) [PMID 15546612]; PPM1B (BioGRID) [PMID 33961781]; PPM1G (BioGRID) [PMID 24981860]; PPP1CC (BioGRID) [PMID 30344098]; PRC1 (BioGRID) [PMID 31586073]; PRDM16 (BioGRID) [PMID 30462309]; PRKAA1 (IntAct/BioGRID) [PMID 20562859]; PRKDC (IntAct/BioGRID) [PMID 24463511, 35271311]; PRKN (BioGRID) [PMID 35509820]; PRP4K (BioGRID) [PMID 22939629]; PRPF3 (BioGRID) [PMID 22939629]; PRPF6 (BioGRID) [PMID 22939629]; PRPF8 (BioGRID) [PMID 22939629]; PSIP1 (BioGRID) [PMID 22939629]; PTBP3 (IntAct) [PMID 22575643]; PTPN11 (IntAct) [PMID 35384245]; PTPRG (BIND) [PMID 15546612]; PXK (BIND) [PMID 15546612]; PYHIN1 (IntAct/BioGRID) [PMID 25665578, 28077445].
SUPT16H interacts with QRICH1 (BioGRID) [PMID 22863883]; RAD18 (BioGRID) [PMID 31076518]; RAF1 (BioGRID) [PMID 36244648]; RANBP2 (BioGRID) [PMID 35271311]; RARA (BioGRID) [PMID 26496610, 35831314]; RARB (BIND) [PMID 15546612]; RBBP5 (BioGRID) [PMID 37689310]; RBM15 (BioGRID) [PMID 18036521]; RBM25 (BioGRID) [PMID 22939629]; RBM39 (BioGRID) [PMID 28302793]; RBMS3 (BIND) [PMID 15546612]; RBSN (BIND) [PMID 15546612]; RC3H2 (BioGRID) [PMID 30209976]; RCHY1 (BioGRID) [PMID 34091597]; RECQL4 (BioGRID) [PMID 29229926]; RHOA (BioGRID) [PMID 31871319]; RHOB (BioGRID) [PMID 31871319]; RHOBTB1 (BioGRID) [PMID 31871319]; RHOBTB2 (BioGRID) [PMID 31871319]; RHOF (BioGRID) [PMID 31871319]; RHOJ (BioGRID) [PMID 31871319]; RING1 (BioGRID) [PMID 35831314]; RIOK1 (BioGRID) [PMID 21081503]; RND2 (BioGRID) [PMID 31871319]; RNF146 (IntAct/BioGRID) [PMID 21799911, 26186194, 28514442, 33961781].
SUPT16H interacts with RNF2 (BioGRID) [PMID 24457600]; RNF20 (BioGRID) [PMID 24357716]; ROR1 (IntAct/BioGRID) [PMID 35384245]; RPA2 (IntAct/DIP/BioGRID) [PMID 19666485, 26186194, 28514442, 33961781]; RPA3 (IntAct/BioGRID) [PMID 27173435]; RPA4 (IntAct/BioGRID) [PMID 26186194, 28514442, 33961781]; RPL10 (IntAct/BioGRID) [PMID 26496610]; RPL11 (BioGRID) [PMID 35271311]; RPL23A (BIND) [PMID 15546612]; RPL31 (BioGRID) [PMID 34079125]; RPL5 (BioGRID) [PMID 35271311]; RPS6 (BioGRID) [PMID 34079125]; RRP1B (IntAct) [PMID 20926688]; RSF1 (BioGRID) [PMID 35831314]; RSL1D1 (BioGRID) [PMID 35271311]; RTF1 (BioGRID) [PMID 22939629, 26344197]; RTN1 (BioGRID) [PMID 33961781]; RUVBL1 (IntAct) [PMID 24463511]; RUVBL2 (IntAct) [PMID 24463511]; S100A9 (BioGRID) [PMID 22939629]; SAP18 (BioGRID) [PMID 22939629]; SBF1 (IntAct/BioGRID) [PMID 25659891, 27880917]; SCHIP1 (BIND) [PMID 15546612]; SF3A1 (BioGRID) [PMID 22939629]; SFN (BioGRID) [PMID 17361185].
SUPT16H interacts with SHCBP1 (BioGRID) [PMID 35831314]; SHQ1 (BIND) [PMID 15546612]; SIRT6 (BioGRID) [PMID 34244565]; SIX2 (IntAct/BioGRID) [PMID 28514442]; SLC16A11 (IntAct) [PMID 28666119]; SLX4 (BioGRID) [PMID 37071664]; SMARCA2 (BioGRID/HPRD) [PMID 12837248, 35831314]; SMARCA4 (BioGRID/HPRD) [PMID 12837248, 35831314]; SMARCA5 (BioGRID) [PMID 35831314]; SMARCAD1 (BioGRID) [PMID 21549307, 26344197]; SMARCB1 (IntAct/BioGRID/HPRD) [PMID 12837248, 30108113, 35831314]; SMARCC1 (BioGRID/HPRD) [PMID 12837248, 35831314]; SMARCC2 (BioGRID/HPRD) [PMID 12837248, 35831314]; SMARCD1 (HPRD) [PMID 12837248]; SMARCE1 (BioGRID/HPRD) [PMID 12837248, 35831314]; SNIP1 (BioGRID) [PMID 30404004]; SNRNP40 (BioGRID) [PMID 37689310]; SNRPA (BioGRID) [PMID 35271311]; SNRPC (BioGRID) [PMID 35271311]; SNRPD1 (BioGRID) [PMID 22939629]; SNRPD2 (BioGRID) [PMID 22939629]; SNU13 (BioGRID) [PMID 22939629]; SOX2 (BioGRID) [PMID 21280222, 21532573]; SPICE1 (IntAct/BioGRID) [PMID 26638075]; SPIN1 (BioGRID) [PMID 26186194].
SUPT16H interacts with SPIN2B (IntAct/BioGRID) [PMID 26186194, 28514442, 33961781]; SRCAP (IntAct) [PMID 24463511]; SREK1 (BioGRID/HPRD) [PMID 14559993]; SRP9 (BioGRID) [PMID 35271311]; SRPK2 (IntAct/BioGRID) [PMID 23602568]; SRRM1 (BioGRID) [PMID 26344197]; SRRT (BioGRID) [PMID 35831314]; SSB (BioGRID) [PMID 35271311, 35831314]; SSR3 (BIND) [PMID 15546612]; SSRP1 (IntAct/DIP/BioGRID/HPRD) [PMID 12393879, 14660563, 16682447, 16713563, 16902406, 19214185 and 13 more]; SSTR1 (BioGRID) [PMID 33961781]; STAU1 (BioGRID) [PMID 30948266]; STIL (IntAct/BioGRID) [PMID 26638075]; STIP1 (BioGRID) [PMID 33239621]; SUMO2 (BioGRID) [PMID 19394292]; SUPT5H (BioGRID) [PMID 35271311]; SUPT6H (BioGRID) [PMID 35831314]; SUZ12 (BioGRID) [PMID 27634302]; TADA3 (BIND) [PMID 15546612]; TAF1 (BIND) [PMID 12808131]; TAL1 (IntAct/BioGRID) [PMID 20603019]; TCF7L2 (IntAct/BioGRID) [PMID 30833792]; TEAD2 (IntAct/BioGRID) [PMID 28514442, 33961781]; TECTB (BioGRID) [PMID 33961781]; TGFBR2 (BIND) [PMID 15546612].
SUPT16H interacts with TIPARP (BioGRID) [PMID 35439318]; TIPIN (IntAct/BioGRID) [PMID 26186194, 28514442]; TM4SF4 (BIND) [PMID 15546612]; TMPRSS2 (BioGRID) [PMID 34709727]; TNIP2 (BioGRID) [PMID 27609421]; TOMM20 (BioGRID) [PMID 33961781]; TONSL (IntAct/BioGRID) [PMID 21055985, 21113133, 25184681]; TOP1 (BioGRID) [PMID 22939629, 26344197, 35271311]; TOP2B (BioGRID/HPRD) [PMID 12837248, 26344197]; TOP3B (BioGRID) [PMID 34709727]; TOPBP1 (BIND) [PMID 15546612]; TP53 (BioGRID) [PMID 32807901]; TREX1 (BIND) [PMID 15546612]; TRIM24 (BioGRID) [PMID 30479348, 31753913]; TRIM25 (BioGRID) [PMID 29117863]; TRIM28 (BioGRID) [PMID 29955894]; TRIM33 (IntAct/BioGRID) [PMID 20603019]; TRIM67 (BioGRID) [PMID 36215168]; TRRAP (IntAct) [PMID 24463511]; TXNDC2 (BioGRID) [PMID 33961781]; UBE2O (BioGRID) [PMID 35831314]; UBR5 (BioGRID) [PMID 27647897, 30508113]; UFL1 (BioGRID) [PMID 32807901]; UHRF2 (BioGRID) [PMID 34111398]; USP11 (BioGRID) [PMID 36490346].
SUPT16H interacts with USP14 (BioGRID) [PMID 30425250]; USP39 (BioGRID) [PMID 22939629]; USP7 (BioGRID) [PMID 36243803]; VCP (BioGRID) [PMID 23383273]; VDAC1 (IntAct/BioGRID) [PMID 29128334]; VDR (HPRD) [PMID 12837248]; VHL (BIND/IntAct) [PMID 15546612, 17353931]; VIRMA (BioGRID) [PMID 29507755, 35831314]; VPS72 (IntAct) [PMID 24463511]; VRK1 (BioGRID) [PMID 28927264]; WDR11 (BioGRID) [PMID 35831314]; WDR5 (BioGRID) [PMID 33022573]; WDR76 (IntAct/BioGRID) [PMID 28514442]; WRN (IntAct/BioGRID) [PMID 27173435]; XPC (IntAct/BioGRID) [PMID 28514442, 33961781, 34591642]; XPO1 (BioGRID) [PMID 35271311]; XRCC5 (IntAct/BioGRID) [PMID 21679440, 24463511]; XRCC6 (IntAct/BioGRID) [PMID 24463511, 28514442, 30585729, 33961781]; YAP1 (BioGRID) [PMID 25796446]; YEATS4 (IntAct) [PMID 24463511]; ZBTB2 (BioGRID) [PMID 33301849]; ZC3H13 (BioGRID) [PMID 35831314]; ZC3H18 (BioGRID) [PMID 26344197, 29298432]; ZDHHC5 (IntAct) [PMID 31402609]; ZFP36L2 (BioGRID) [PMID 29449217].
SUPT16H interacts with ZFP91 (BioGRID) [PMID 35831314]; ZNF330 (BioGRID) [PMID 34079125]; ZNHIT1 (IntAct) [PMID 24463511]; ZRANB1 (BioGRID) [PMID 35944360].
SUPT16H is in a complex with ACTL6A (CORUM) [PMID 12837248]; ARID1A (CORUM) [PMID 12837248]; BAZ1B (CORUM) [PMID 12837248]; BMI1 (CORUM) [PMID 15009096]; CALM1 (CORUM) [PMID 16522924]; CALM2 (CORUM) [PMID 16522924]; CALM3 (CORUM) [PMID 16522924]; CALR (CORUM) [PMID 16522924]; CBX3 (CORUM) [PMID 15009096]; CBX8 (CORUM) [PMID 15009096]; CCNT1 (CORUM) [PMID 15546612]; CDK7 (CORUM) [PMID 15546612]; CDK8 (CORUM) [PMID 15546612]; CDK9 (CORUM) [PMID 15546612]; CENPA (CORUM) [PMID 15009096, 27499292]; CENPB (CORUM) [PMID 15009096, 27499292]; CENPC (CORUM) [PMID 15009096, 27499292]; CENPH (CORUM) [PMID 15009096, 27499292]; CENPI (CORUM) [PMID 15009096, 27499292]; CENPK (CORUM) [PMID 15009096]; CENPL (CORUM) [PMID 15009096, 27499292]; CENPM (CORUM) [PMID 15009096]; CENPN (CORUM) [PMID 27499292]; CENPO (CORUM) [PMID 15009096]; CENPT (CORUM) [PMID 27499292].
SUPT16H is in a complex with CENPU (CORUM) [PMID 15009096]; CHAF1A (CORUM) [PMID 12837248]; COBLL1 (CORUM) [PMID 15009096]; CSNK2A1 (CORUM) [PMID 11239457]; CSNK2A2 (CORUM) [PMID 11239457]; CSNK2B (CORUM) [PMID 11239457]; CUL4A (CORUM) [PMID 15009096]; DDB1 (CORUM) [PMID 15009096]; DHX38 (CORUM) [PMID 15009096]; EIF3L (CORUM) [PMID 16522924]; EP300 (CORUM) [PMID 15546612]; FBL (CORUM) [PMID 15009096]; H2AC1 (CORUM) [PMID 27499292]; H2AX (CORUM) [PMID 16522924]; H2BC26 (CORUM) [PMID 16522924]; H2BC3 (CORUM) [PMID 27499292]; H4C1 (CORUM) [PMID 16522924, 27499292]; H4C11 (CORUM) [PMID 16522924, 27499292]; H4C12 (CORUM) [PMID 16522924, 27499292]; H4C13 (CORUM) [PMID 16522924, 27499292]; H4C14 (CORUM) [PMID 16522924, 27499292]; H4C15 (CORUM) [PMID 16522924, 27499292]; H4C16 (CORUM) [PMID 16522924, 27499292]; H4C2 (CORUM) [PMID 16522924, 27499292]; H4C3 (CORUM) [PMID 16522924, 27499292].
SUPT16H is in a complex with H4C4 (CORUM) [PMID 16522924, 27499292]; H4C5 (CORUM) [PMID 16522924, 27499292]; H4C6 (CORUM) [PMID 16522924, 27499292]; H4C8 (CORUM) [PMID 16522924, 27499292]; H4C9 (CORUM) [PMID 16522924, 27499292]; HJURP (CORUM) [PMID 27499292]; HNRNPR (CORUM) [PMID 16522924]; HSPA5 (CORUM) [PMID 15009096, 16522924]; HSPA8 (CORUM) [PMID 15009096]; INPP5K (CORUM) [PMID 15546612]; KIF23 (CORUM) [PMID 15009096]; MAML1 (CORUM) [PMID 15546612]; MED1 (CORUM) [PMID 15546612]; NEK9 (CORUM) [PMID 14660563]; NOTCH1 (CORUM) [PMID 15546612]; NPM1 (CORUM) [PMID 16522924]; NUP93 (CORUM) [PMID 15009096]; PABPC1 (CORUM) [PMID 16522924]; PLPPR3 (CORUM) [PMID 15009096]; POLR2A (CORUM) [PMID 15546612]; RACGAP1 (CORUM) [PMID 15009096]; RBPJ (CORUM) [PMID 15546612]; RING1 (CORUM) [PMID 15009096]; RNF2 (CORUM) [PMID 15009096]; RSF1 (CORUM) [PMID 15009096, 27499292].
SUPT16H is in a complex with SHCBP1 (CORUM) [PMID 15009096]; SMARCA2 (CORUM) [PMID 12837248]; SMARCA4 (CORUM) [PMID 12837248]; SMARCA5 (CORUM) [PMID 15009096]; SMARCB1 (CORUM) [PMID 12837248]; SMARCC1 (CORUM) [PMID 12837248]; SMARCC2 (CORUM) [PMID 12837248]; SMARCD1 (CORUM) [PMID 12837248]; SMARCE1 (CORUM) [PMID 12837248]; SRRT (CORUM) [PMID 15009096]; SSB (CORUM) [PMID 16522924]; SSRP1 (IntAct/CORUM) [PMID 10421373, 11239457, 14660563, 14681455, 15009096, 16522924 and 5 more]; SUPT6H (CORUM) [PMID 15546612]; TOP2B (CORUM) [PMID 12837248]; VDR (CORUM) [PMID 12837248]; VIRMA (CORUM) [PMID 15009096]; WDR11 (CORUM) [PMID 15009096]; WTAP (CORUM) [PMID 15009096]; ZC3H13 (CORUM) [PMID 15009096]; ZFP91 (CORUM) [PMID 15009096].